mucopolysaccharidosis type 7
Homo sapiens, GenCC gene-disease validity submissions

Identifier: MONDO:0009662

Genes (1):
- GUSB (glucuronidase beta): definitive (autosomal recessive, ClinGen) PMID:1702266 PMID:2495302; strong (autosomal recessive, Genomics England PanelApp); strong (autosomal recessive, Labcorp Genetics (formerly Invitae)) PMID:7633414 PMID:7680524; supportive (autosomal recessive, Orphanet) PMID:19224584; 2 more
